# forebrain development

Organism: Macaca mulatta
Source: Gene Ontology annotations
Aspect: biological process
Evidence codes: IBA biological aspect of ancestor; IEA electronic annotation

The process whose specific outcome is the progression of the forebrain over time, from its formation to the mature structure. The forebrain is the anterior of the three primary divisions of the developing chordate brain or the corresponding part of the adult brain (in vertebrates, includes especially the cerebral hemispheres, the thalamus, and the hypothalamus and especially in higher vertebrates is the main control center for sensory and associative information processing, visceral functions, and voluntary motor functions).

Genes annotated directly (1):
- DRAXIN (dorsal inhibitory axon guidance protein): involved in, IBA; IEA

Genes annotated directly: involved in, IEA (13):
SEMA3G, RAC1, HESX1, PAFAH1B1, KDM2B, SEMA3E, SEMA3A, ZIC3, SEMA3C, NKX2-1, SEMA3D, VAX2, NOG

Genes annotated directly: involved in, IBA (4):
PAX6 NEUROG2 PAX4 NEUROG1

Further genes annotated to more specific terms (111):
- BLOC1S6 (biogenesis of lysosomal organelles complex 1 subunit 6)
- WNT3A (Wnt family member 3A)
- FEZF1 (FEZ family zinc finger 1)
- RTN4R (reticulon 4 receptor)
- LRRK2 (leucine rich repeat kinase 2)
- NEUROD1 (neuronal differentiation 1)
- ROBO1 (roundabout guidance receptor 1)
- LHX6 (LIM homeobox 6)
- DCT (dopachrome tautomerase)
- SZT2 (SZT2 subunit of KICSTOR complex)
- GSX2 (GS homeobox 2)
- NUMB (NUMB endocytic adaptor protein)
- NARS1 (asparaginyl-tRNA synthetase 1)
- FOXP2 (forkhead box P2)
- FUT1 (fucosyltransferase 1)
- SCYL2 (SCY1 like pseudokinase 2)
- BTBD3 (BTB domain containing 3)
- SUN2 (Sad1 and UNC84 domain containing 2)
- KIF26A (kinesin family member 26A)
- RAB3GAP1 (RAB3 GTPase activating protein catalytic subunit 1)
- FXR1 (FMR1 autosomal homolog 1)
- BMP4 (bone morphogenetic protein 4)
- LHX1 (LIM homeobox 1)
- PHACTR1 (phosphatase and actin regulator 1)
- SHANK3 (SH3 and multiple ankyrin repeat domains 3)
- SMC4 (structural maintenance of chromosomes 4)
- SUN1 (Sad1 and UNC84 domain containing 1)
- WNT7B (Wnt family member 7B)
- RAPGEF2 (Rap guanine nucleotide exchange factor 2)
- PROX1 (prospero homeobox 1)
- ERBB4 (erb-b2 receptor tyrosine kinase 4)
- NRP2 (neuropilin 2)
- LHX8 (LIM homeobox 8)
- SMC2 (structural maintenance of chromosomes 2)
- PLXNA4 (plexin A4)
- NDE1 (nudE neurodevelopment protein 1)
- TRAPPC9 (trafficking protein particle complex subunit 9)
- INHBA (inhibin subunit beta A)
- TYRO3 (TYRO3 protein tyrosine kinase)
- SLIT2 (slit guidance ligand 2)
- ADGRG1 (adhesion G protein-coupled receptor G1)
- AKNA (AT-hook transcription factor)
- PROP1 (PROP paired-like homeobox 1)
- EPHB3 (EPH receptor B3)
- METTL14 (methyltransferase 14, N6-adenosine-methyltransferase non-catalytic subunit)
- PTCHD1 (patched domain containing 1)
- WNT7A (Wnt family member 7A)
- RTN4RL1 (reticulon 4 receptor like 1)
- RTN4RL2 (reticulon 4 receptor like 2)
- OGDH (oxoglutarate dehydrogenase)
- C3H21orf91 (chromosome 3 C21orf91 homolog)
- CTNNB1 (catenin beta 1)
- ASCL1 (achaete-scute family bHLH transcription factor 1)
- WNT2B (Wnt family member 2B)
- FEZF2 (FEZ family zinc finger 2)
- DIXDC1 (DIX domain containing 1)
- NTRK2 (neurotrophic receptor tyrosine kinase 2)
- PLXNA3 (plexin A3)
- TMEM108 (transmembrane protein 108)
- HOOK3 (hook microtubule tethering protein 3)
- NFIB (nuclear factor I B)
- CDK5R1 (cyclin dependent kinase 5 regulatory subunit 1)
- HTR6 (5-hydroxytryptamine receptor 6)
- UQCRQ (ubiquinol-cytochrome c reductase complex III subunit VII)
- TUBA4A (tubulin alpha 4a)
- FOXB1 (forkhead box B1)
- ZMIZ1 (zinc finger MIZ-type containing 1)
- KIF14 (kinesin family member 14)
- EPHB2 (EPH receptor B2)
- EFHC1 (EF-hand domain containing 1)
- SALL3 (spalt like transcription factor 3)
- CSF1R (colony stimulating factor 1 receptor)
- GSK3B (glycogen synthase kinase 3 beta)
- PLCB1 (phospholipase C beta 1)
- C11H12orf57 (chromosome 11 C12orf57 homolog)
- BMP2 (bone morphogenetic protein 2)
- SMO (smoothened, frizzled class receptor)
- ARL13B (ADP ribosylation factor like GTPase 13B)
- NDNF (neuron derived neurotrophic factor)
- OPHN1 (oligophrenin 1)
- WDR62 (WD repeat domain 62)
- NKX2-6 (NK2 homeobox 6)
- TSKU (tsukushi, small leucine rich proteoglycan)
- SEMA6B (semaphorin 6B)
- TOX (thymocyte selection associated high mobility group box)
- TBR1 (T-box brain transcription factor 1)
- CHD5 (chromodomain helicase DNA binding protein 5)
- CCDC85C (coiled-coil domain containing 85C)
- RELN (reelin)
- MCPH1 (microcephalin 1)
- SRGAP2 (SLIT-ROBO Rho GTPase activating protein 2)
- PLXNA1 (plexin A1)
- NDEL1 (nudE neurodevelopment protein 1 like 1)
- MINDY4 (MINDY lysine 48 deubiquitinase 4)
- NCAPG2 (non-SMC condensin II complex subunit G2)
- NUMBL (NUMB like endocytic adaptor protein)
- ADAT2 (adenosine deaminase tRNA specific 2)
- CNTNAP2 (contactin associated protein 2)
- SCT (secretin)
- RTN4 (reticulon 4)
- PCM1 (pericentriolar material 1)
- LAMB1 (laminin subunit beta 1)
- KCNA1 (potassium voltage-gated channel subfamily A member 1)
- FAT4 (FAT atypical cadherin 4)
- MDK (midkine)
- SALL1 (spalt like transcription factor 1)
- WNT5A (Wnt family member 5A)
- PALS1 (protein associated with LIN7 1, MAGUK p55 family member)
- SIX3 (SIX homeobox 3)
- DAB2IP (DAB2 interacting protein)
- AQP1 (aquaporin 1)

Identifier: GO:0030900
Synonyms: prosencephalon development
Parent terms: is a animal gross anatomical part developmental process; part of brain development
Child terms with annotated genes: diencephalon development (19); telencephalon development (89); limbic system development (28); cell proliferation in forebrain (12); forebrain regionalization (3); forebrain generation of neurons (24); forebrain cell migration (22); forebrain morphogenesis (2)
